Organism: Homo sapiens
Source: miEAA, TransmiR Transcription factors precursor

microRNAs (18):
hsa-mir-10396a hsa-mir-1248 hsa-mir-1302-3 hsa-mir-2110 hsa-mir-3171 hsa-mir-3648-2 hsa-mir-3650 hsa-mir-3666 hsa-mir-4278 hsa-mir-4477b hsa-mir-4485 hsa-mir-4504 hsa-mir-4709 hsa-mir-548l hsa-mir-596 hsa-mir-8075 hsa-mir-8078 hsa-mir-8089

microRNA set: RING1
